persistence of notochord tissue
Mus musculus, Mouse Genome Informatics, Mammalian Phenotype annotations of single-gene genotypes

failure of notochord tissue to differentiate into the vertebral primordia during development resulting in the presence of notochord tissue at later stages than it is normally seen

Identifier: MP:0004711
Synonyms: lack of notochord regression
Parent terms: is a abnormal notochord morphology

Genes whose perturbation gives this phenotype (4):
- Gli2 (GLI-Kruppel family member GLI2): Gli2<tm2.1Alj>/Gli2<tm2.1Alj> PMID:11748151; Gli2<tm1Alj>/Gli2<tm2.1Alj> PMID:11748151
- Twsg1 (twisted gastrulation BMP signaling modulator 1): Twsg1<tm1Emdr>/Twsg1<tm1Emdr> PMID:14681194
- Col2a1 (collagen, type II, alpha 1): Col2a1<tm1Prc>/Col2a1<tm1Prc> PMID:9832566; Col2a1<tm1Prc>/Col2a1<tm1Prc> PMID:12814946
- Nkx3-2 (NK3 homeobox 2): Nkx3-2<tm1Tno>/Nkx3-2<tm1Tno> PMID:10886375
